IGFBP3
Homo sapiens, miEAA, miRTarBase mature

microRNAs (12):
- hsa-miR-7977
- hsa-miR-4773
- hsa-miR-1909-5p
- hsa-miR-375-3p
- hsa-miR-3157-3p
- hsa-miR-18b-3p
- hsa-miR-759
- hsa-miR-17-5p
- hsa-miR-124-3p
- hsa-miR-5580-3p
- hsa-miR-371b-3p
- hsa-miR-210-3p
